Organism: Homo sapiens
Source: Enrichr library Enrichr Users Contributed Lists 2020
Set type: gene lists contributed by users
Resource: https://maayanlab.cloud/Enrichr

Genes (729):
SOX4, UQCRFS1P1, MTCH2, EDN1, HMGB3, NUDT21, KIF15, TACC3, DDX46, LY6D, PLEK2, EEF1B2, KPNB1, PTGES3, TGFBR2, PFDN5, PSRC1, SLBP, DNAJB1, MIA, TSC22D2, PLPP3, IL6ST, IMPA2, ARL6IP1,
DNAJB4, PSMA5, EIF3CL, SNRPGP15, TMEM176B, FTH1, POLR3K, SYCE2, EIF4A2, RBBP7, RFC4, OXCT1, TMEM59, FAM162A, CIT, CKS1B, CTSB, NFIX, HNRNPA3, PSMA2, SLC25A5, PSMB4, AURKB, ACAT1, REEP4,
BCL7C, SMARCA5, THOC7, NSMCE4A, PLK4, MXD3, GABARAP, BZW2, NDUFS6, PEBP1, GSTO1, TPI1, PSAT1, NAA10, LSM5, FKBP3, KRT17, DST, NFE2L2, INCENP, YWHAH, TAF7, UQCRQ, CD74, YBX1,
CD200, CKAP5, LYAR, LSM8, KIF23, RNASEH2A, OGFRL1, HNRNPU, RAP1BL, ERI1, COPS5, RNPS1, PERP, SARAF, ENY2, MRPL20, NUCKS1, CDCA3, HMMR, EIF1AY, PIK3R1, PTTG3P, KRT14, EIF4H, CDK4,
CENPE, COXFA4, ACP1, TRIP13, POLE4, SFR1, NRM, NUDCD2, RANBP1, HNRNPCL1, MYL6, TCP1, AP2S1, ASF1B, USP1, CSN3, RAD21, FOSB, CDKN3, RNF130, GLUL, SMCO4, ITM2B, MUC15, CDK1,
RPA1, PDAP1, CEP55, CXCL10, SRSF7, ITM2C, SETSIP, HSP90B1, RFC3, GSTM1, ANXA2, MRPL42, GADD45B, CMC2, DUSP1, RNASEH2C, CCND1, GOT2, GDPD3, MGLL, TXNL1, TOMM40, RBM3, HMGB2, HMGN5,
BANF1, PPA1, CCT8, EIF3I, KLF13, LIFR, CISD1, TUBA1C, ECHS1, ANGPTL4, JUND, IGFBP5, PFDN1, TAX1BP1, PPP1R14B, YPEL3, NUPR1, ALDOA, TMEM50A, SCARB1, UBE2N, ID1, PIM3, ERH, TIMM13,
KLF9, PMF1, CEBPB, UCHL3, KNSTRN, SVIL, GAPDH, LIG1, CTSV, NXT1, LSM6, RPSA2, HK2, USE1, PMF1-BGLAP, SSR2, STC2, HDGF, APOE, SNRPC, DNAJC2, LAMP2, GSTT2, MLEC, KIF22,
PRMT1, PHB2, MIEN1, UBE2I, IQGAP1, AQP5, PSIP1, FUCA1, ACTL6A, COL6A3, SPARC, ANXA1, NFAT5, CCDC34, CDC123, JUN, CENPF, NCAPH2, HSP90B2P, RPA3, COX5A, SPOP, FOXQ1, CDC20, MAFK,
MCM5, UGDH, EXOSC8, EIF3C, COL4A1, RPLP0P6, S100A10, GSPT1, SNRPF, HRAS, BOLA2, RPLP0, PPP1R15A, SERPINB5, UCP2, S100A11, ENHO, EPCAM, HAT1, CHCHD1, FERMT2, PTTG2, LGALS7B, HSPD1, SMAD7,
EMB, CHAF1A, PTP4A1, TPR, GEM, MAD2L1, IFITM2, EGR1, FST, CIB1, S100A6, RALY, EHF, NDUFAB1, SEC62, CD63, VMP1, BAG3, PSMB9, TUBB6, MRPL54, NME1, POLR2F, SPTBN1, RFC2,
MEF2A, SHISA5, CIRBP, SMC3, RANGAP1, HSPA1B, SAE1, HNRNPA1, SLC25A36, CYB5A, CCT7, ERRFI1, NRG1, SHMT2, TOMM22, KLF2, SRSF6, PSMA4, ECSCR, HIGD1A, TIMP2, KRT7, EIF5A, MAP1LC3B2, XRN2,
EIF4EBP1, VDAC1, SPC24, GSTM5, IER2, RAN, RAP1B, PRC1, THBS1, S100A13, PA2G4, SNRPD1, PPFIBP1, PLK1, SIVA1, ALYREF, ACADL, KLF4, POLE3, KRT15, ASPM, PAFAH1B3, NR4A1, SNRPG, HMGN1,
EZH2, DCTPP1, HNRNPA1L2, SAT1, NASP, SERINC1, DTYMK, YWHAE, MIS18A, CDV3, SNRPA1, RBX1, PCBP1, ZFP36, ID2, TOP2A, MRFAP1L1, PRPF19, SMC2, TMPO, ARPP19, MAT2A, NCAPH, TOPBP1, CDKN1A,
TPM4, SOD1, CKAP2L, MCM6, CBX3, HSPH1, U2AF1, PGAM1, GPX1, PPP1CC, RPSA, PODXL, OAF, ANP32A, GABARAPL2, GINS2, ANLN, RRM1, TGM2, SERTAD1, HSPA1A, HMGN3, PHLDA1, DDX3X, PHGDH,
HSPE1, PCNA, IER5, CALM2, PSME2, MCM3, NUSAP1, PSMC2, MCM7, CCNL1, LAPTM4A, HNRNPAB, TIMP3, COL9A3, PLAC8, SNRPB, FBL, GRINA, TSHZ2, C1QBP, CENPW, DNAJC9, CCT4, NSUN2, SRSF5,
TRIM59, TIPIN, CENPP, GSTT2B, S100A1, LSM2, CAV2, NUP62, PAICS, CKS2, YWHAZ, HSPA4L, HNRNPA1L3, ABHD2, SLC12A2, CACYBP, MRPL51, FKBP4, UBL4A, HELLS, NPM3, SQSTM1, NUDT5, TCF19, DTL,
PSMD6, RPS27, VRK1, MFGE8, HMGB1, DNMT1, IQGAP3, MBD3, RFC5, LSM4, ENO1, ANP32B, ZBTB20, TPX2, VDAC3, ATP1B3, SLC25A3, MANF, GADD45G, FCGRT, SOCS3, KIF20B, RBM17, PTN, HMGN2,
KRT18, MELK, NAA20, DPY30, DEK, BHLHE40, RAB20, SMIM14, BOLA2B, HIF1A, MRPL18, EMC8, UQCRFS1, PGAM4, SUMO2, UBB, RPS27L, ELOF1, PNRC1, IRF6, IRF1, SPP1, UQCRC1, SDC1, CADM1,
TSEN34, APLP2, REEP5, CST3, RPS2, SSNA1, SET, IRX2, CD164, ANP32CP, FABP4, JAK1, NUP37, KRT5, CFL1, SNRPA, MRPL12, PSMB7, EIF1AD, ZMIZ1, HNRNPA2B1, KDM6B, BUB3, ANP32E, TMEM176A,
IFRD1, AKR1A1, RCC2, NFKBIA, MAP1LC3B, RACGAP1, YBX3, TMEM158, PRIM1, AURKA, NONO, EIF5AL1, TSPAN4, UBC, FOSL2, MKI67, TRIM28, HSPB1, DIAPH3, IFITM3, TUBB4B, NDUFA7, SERBP1, SKA1, TMSB4X,
CD81, ANXA2P2, MIS18BP1, SRSF3, CBX5, DBF4, BTG2, GLTP, CYCS, MRPL13, ECT2, RPLP1, KCNN4, ID3, CDCA8, DBI, GSN, PLP2, MIF, NDUFA11, PRLR, DUT, EEF1E1, HNRNPCL2, CAV1,
MALAT1, HSD17B12, RRM2, CTSL, CSRNP1, SSRP1, DNAJA1, ATF3, CKAP2, UBE2S, ESCO2, LCN2, MOXD1, NPM1, VPS37B, TSN, SERINC3, PRELID1, SNRNP40, LMNB1, CINP, IRX5, DHRS3, CYBA, PSMB2,
IGFBP7, SNRPE, TYMS, GNG11, CTSD, CENPM, ACTA2, IDH3A, SMC6, LMO4, EIF2S1, RHOB, S100A14, KIF11, RUVBL2, MAGOH, UHRF1, NDUFC2, RRAS, NUCLEOLIN, CDC25C, CCNB2, LGALS1, PSMB8, ACTG1,
BCAS2, UBE2NL, ADAMTS1, MRPS26, TUBB2B, TIMM50, LSM3, ANAPC5, STMN1, NUBP1, TUBA1B, CLIC4, TMED3, NAA50, MRFAP1, SLC50A1, CXCL12, DDRGK1, VIM, HNRNPC, S100A16, CNIH4, NDUFA6, IGFBP2, MAFF,
SNRPD2, TK1, TAGLN, SLC7A2, FOS, SMC4, ICAM1, DTX3, LXN, PLPP2, PFDN6, POLD2, EIF4A1, UBE2C, CYC1, SH3BGRL, TKT, HNRNPCL4, DDOST, CENPH, EIF1AX, PNPLA2, LGALS7, ORC6, PIM1,
TCF4, SNRPD3, G3BP1, MXD4, PSAP, CCNA2, CENPQ, GAS6, UBE2L5, SRM, PSMA6, CENPA, ETS1, BTG1, NFIA, MED19, CCNB1, POLA1, PTMA, TAP1, MDH1, SF3B5, HAUS1, FZR1, BUB1B,
MRPL28, PPP1CA, RABAC1, ATAD2, PKM, UBE2L3, TXNIP, PHF5A, FOSL1, PRDX1, GPX3, CNN2, TAGLN2, LUZP1, DKKL1, DAZAP1, F3, IMPDH2, TSPAN13, PPIA, GAR1, PBK, UBE2M, PSMA1, RBP1,
GMNN, NR3C1, TCN2, NPC2, PHYH, BIRC5, MTHFD2, TMEM238, PICALM, NAP1L1, KLF5, HINT1, NCAPD2, SRSF2, UBALD2, FLRT3, LDHA, RPS12, TMA7B, LAD1, SPC25, WNK1, NDUFC2-KCTD14, PTTG1, NHP2,
JUNB, TMA7, PRDX4, KTN1

Gene list: S2 trans population
